# PMC3012004__F2

Organism: Homo sapiens
Source: Harmonizome dataset PFOCR Pathway Figure Associations 2023
Set type: pathway

Sites of action for inhibitors and shRNAs in the EGFR-PI3K-Akt-mTOR pathway (Pathway Figure Optical Character Recognition, )

Genes (9):
- RICTOR (RPTOR independent companion of MTOR complex 2)
- MTOR (mechanistic target of rapamycin kinase)
- PDK2 (pyruvate dehydrogenase kinase 2)
- EGFR (epidermal growth factor receptor)
- TSC1 (TSC complex subunit 1)
- IRS1 (insulin receptor substrate 1)
- TSC2 (TSC complex subunit 2)
- PTEN (phosphatase and tensin homolog)
- PDK1 (pyruvate dehydrogenase kinase 1)

Study: PMC3012004
Link: https://pfocr.wikipathways.org/figures/PMC3012004__F2.html
